Gene list: MPP89
Species: Homo sapiens
Database: Harmonizome dataset CCLE Cell Line Gene Expression Profiles
Description: disease: mesothelioma (Cell Line Ontology, CLO_0007858)
Set type: cell line
Association: gene-cell line associations by differential expression of gene across cell lines
Measurement: gene expression by microarray

High expression (214):
MGARP, ZNF781, CNN1, LOC151760, ZNF430, ZNF404, SLC12A8, STGC3, KRABD1, ZNF415, FRMPD4, SERAC1, ZFP82, ZNF569, SSTR1, LOC100505715, LOC728485, ZNF442, RBBP7, ZNF502, NEDD8, LOC100506286, ZNF542P, MLNR, ACYP2,
PCDHGB6, FSCN3, ZNF880, CCNQ, ZNF607, ACTG2, DEMA1, CTAGE1, IHO1, TAS2R39, ZNF570, ST6GALNAC5, PTH, ZNF582, PCDHGA1, RRH, GTF2H5, SCML1, FBXO2, FAM110B, ZNF788P, ARPC5, TNPO1, ZNF566, CSE1L,
NEBL, PCAT4, ZNF695, NPPB, SHC3, BEX1, LOC100379224, ZNF560, FTCD, LINC00687, RAD23B, POLR3G, C10orf71, RWDD1, NAA10, DIO2, DNMT3L, ZNF300P1, LOC441666, ZNF649, LOC400692, CETN2, ZFP28, TTK, KISS1,
ZNF793, ZNF883, ZNF257, LYVE1, RARS2, CLIC3, CCT4, NYAP1, ZNF701, CETP, ERCC2, ZFR2, CNOT7, DDX20, PDZD11, PDHB, ZNF891, SUN3, CCNYL2, ZNF471, C1orf53, DDX3Y, ORC3, COMMD8, BOD1L2,
ACTC1, RAB32, ZNF610, LAMTOR5, EXD1, OGFRL1, STRIP1, ZNF334, PLAC1, FGF1, RAMP3, RFPL1, ZNF350, SPMIP8, CPA3, PXT1, BCAS2, CPZ, AGTR1, RAP1A, MOK, ZNF626, MYL7, ACTN4, PSMA7,
RAD18, CTNNAL1, DNAJC5G, CCL26, LAPTM4A, CCDC190, PRXL2C, MGAT2, OXTR, S100A3, C10orf67, NSUN3, LOC339803, ZFP30, ZNF45, C4BPB, ZNF585A, ZNF426, KLHDC8B, ZNF208, TRIM78P, ZNF665, CD177, NEURL1, TMEM52B,
LOC100505555, NCOA7, ZNF674, SLC22A1, ZNF540, CDC16, OSER1, ZNF268, EGFLAM-AS2, ZNF556, GSTM3, ZNF573, ZNF527, CADM3, SUCLG1, TRIM58, IGSF11-AS1, HAUS7, EGFLAM, HEATR4, ACTRT3, TSEN34, ACTR10, PAWR, LOC644135,
SLC22A3, SYT16, RPP14, COLEC10, SSMEM1, LSM3, ADI1, RDH10, TBC1D26, ZIK1, GPATCH2, CPB1, OLFML1, CCDC71L, TECRL, PKD1L1-AS1, ZNF283, WNT2, GOLGA7, GNAI3, CEBPD, DCTN6, ZSCAN31, IFIT1, GPR82,
ACOT9, VIT, TMEM242, TPM2, ZSCAN26, TDRD9, SH2D4A, CMC4, H2AZ1, DAAM1, L1CAM, PCDHA3, RIGI, SNTA1

Low expression (286):
FNDC8 B3GAT1 HAO2 UQCRC2 OR1F2P SYNRG CAPN11 ZKSCAN2 CREBZF ASIC4 YLPM1 TCL1B DDX6 SRRM5 ADAMTSL5 SLC38A10 CFAP61 FAM30A MEGF11 CKMT2 INO80D USP42 BMP8A TACR2 RNF169
LILRB4 AAA1 PYGO2 DNASE1L2 NUP210L BLTP3B LOC100422737 LOC100506406 RAB6A GIGYF2 INTS4 CLDN15 PCF11 PRDM15 ABCB9 FBXO36 MGC15705 HSPB2 DPAGT1 SPMIP10 C9orf50 KCNK15 POMC CYP27A1 TRIM41
HEATR5B SHARPIN GHDC GPD1 TRIP12 UBE4B GALNT9 LOC100499194 GRM3 IL13 LINC01963 UBE4A PREPL CNOT8 XCR1 SIK3 LMOD2 UMOD NBAS GPR12 APOH OGT DCAF8 KIAA0319L ALG8
KAZALD1 CCNT2 KCNA10 ANKRD53 DNAJC10 SGPP2 MFSD11 TMEM88 ERVK13-1 WWTR1-AS1 FOLR1 LCN1 FCER2 POU3F1 LRBA RPH3A ELMOD1 SLC22A12 ANKHD1 AMHR2 PVALB C11orf71 MLEC CEMP1 EFCC1
COG6 PLPPR1 TINAG GTSE1-DT DNAJC14 RXRG CTDSP1 CYB5D2 EIF2AK1 CSNK1G2 PPP6R3 RBM33 CD48 THRAP3 ADGRD1 MAGEB2 FYB2 NDP HEXD HJV LINC01547 SAFB2 RBMX2 ZAP70 SST
LOC100507564 CCDC33 HMG20A GPR174 AZGP1 LARP1 TLCD3B B3GAT1-DT ITK POU5F1P4 CLNS1A NAT8 FGL1 DNAJB8 TET3 CIB4 C11orf16 IPO8 ERMP1 CNOT11 TMEM143 KLF1 STK16 KCTD18 PIGV
RFPL2 CEACAM21 KHDC3L FGF14-IT1 CLEC3A CLCN3 STMN2 STAB2 MAN2C1 RREB1 ZFP62 MPPED2 PIAS4 IGHV4-31 TUT1 RFTN2 TRAPPC10 SLC5A3 EMSY FAM53B TMEM135 PRLH TMUB2 PRSS37 H3C11
GPBP1L1 HTR2B GJB1 TRIM48 LSP1 CCL17 MKLN1 COX19 LINC00158 UGGT1 TP53 RASA1 PJVK GNGT2 ATP1B4 OS9 ADAD1 PCK1 FAM76B KLHL31 LOC100505811 MARF1 NDUFA10 LUC7L2 HNRNPA2B1
CRYBB1 JRKL VRTN CEP164 TRPC6 TMEM209 ARHGEF38 MYCL DEPDC5 LOC100507520 ACAD10 MRPL44 LINC00851 SORCS3 TNRC6B MSL1 ITSN2 GHRH PAX5 DUSP28 ASXL2 KIDINS220 ZBTB32 LOC100506272 CATSPER2
C10orf95 KLHL25 KAAG1 FOXK1 METTL21A UVSSA CCDC17 DSC1 INPP4A RASL10A LOC100289230 BTNL3 CSF3 ADGRA1 APOBEC1 PEX5L VPS11 RHO CANX TBATA LOC100272217 BAHD1 LGR5 CARF ASIC3
ZNF384 CALR3 KMT2C STK26 SH2D6 FCRL5 CAPN10 HTR1D OCIAD1 RSF1 RHBDL1 NFE2L1 BIRC6 BCDIN3D DGKH SCN4B EFL1 FCHSD2 SERPINA5 CRABP1 AGPS PYY2 VSIG2 CCDC177 GLG1
ASB17 PAK6-AS1 SLC5A11 KCNK12 HHIPL2 PCBP1-AS1 LILRA4 SLC38A12 ZNF48 CUL3 KLF14
